# microtubule associated complex

Organism: Danio rerio
Source: Gene Ontology annotations
Aspect: cellular component
Evidence codes: IBA biological aspect of ancestor; IEA electronic annotation; ISS sequence or structural similarity

Any multimeric complex connected to a microtubule.

Genes annotated directly (6):
- pafah1b1a (platelet-activating factor acetylhydrolase 1b, regulatory subunit 1a): part of, IEA
- pafah1b1b (platelet-activating factor acetylhydrolase 1b, regulatory subunit 1b): part of, IEA
- map1aa (microtubule-associated protein 1Aa): part of, IBA
- map1sb (microtubule-associated protein 1Sb): part of, IBA
- dctn1b (dynactin subunit 1b): part of, IBA
- shtn1 (shootin 1): part of, ISS

Further genes annotated to more specific terms (70):
- kif5aa (kinesin family member 5A, a)
- kif2c (kinesin family member 2C)
- aurkb (aurora kinase B)
- kif3ca (kinesin family member 3Ca)
- dnah12 (dynein, axonemal, heavy chain 12)
- dynlt1b (dynein light chain Tctex-type 1b)
- kif21a (kinesin family member 21A)
- dnai4 (dynein axonemal intermediate chain 4)
- dync1i1a (dynein cytoplasmic 1 intermediate chain 1a)
- dnal4a (dynein, axonemal, light chain 4a)
- dnah7 (dynein, axonemal, heavy chain 7)
- dynlt2b (dynein light chain Tctex-type 2B)
- kif2a (kinesin family member 2a)
- haus6 (HAUS augmin like complex subunit 6)
- klc2 (kinesin light chain 2)
- dnah9 (dynein, axonemal, heavy chain 9)
- dctn4 (dynactin 4)
- haus4 (HAUS augmin like complex subunit 4)
- ndel1b (nudE neurodevelopment protein 1-like 1b)
- kif13ba (kinesin family member 13Ba)
- dnah9l (dynein, axonemal, heavy polypeptide 9 like)
- dync2li1 (dynein, cytoplasmic 2, light intermediate chain 1)
- dctn6 (dynactin subunit 6)
- dync1i2a (dynein, cytoplasmic 1, intermediate chain 2a)
- dnah1 (dynein, axonemal, heavy chain 1)
- haus1 (HAUS augmin like complex subunit 1)
- dnah5 (dynein, axonemal, heavy chain 5)
- kif3a (kinesin family member 3A)
- dnah2 (dynein, axonemal, heavy chain 2)
- haus3 (HAUS augmin like complex subunit 3)
- dync1li1 (dynein, cytoplasmic 1, light intermediate chain 1)
- kif3cb (kinesin family member 3Cb)
- dnah5l (dynein, axonemal, heavy chain 5 like)
- drc2 (dynein regulatory complex subunit 2)
- kif5c (kinesin family member 5C)
- dync1i2b (dynein, cytoplasmic 1, intermediate chain 2b)
- ndel1a (nudE neurodevelopment protein 1-like 1a)
- kif25 (kinesin family member 25)
- borcs5 (BLOC-1 related complex subunit 5)
- klc1a (kinesin light chain 1a)
- si:dkey-233k19.3 (si:dkey-233k19.3)
- stard9 (StAR-related lipid transfer (START) domain containing 9)
- dctn2 (dynactin subunit 2)
- dynlt5 (dynein light chain Tctex-type family member 5)
- kif23 (kinesin family member 23)
- dync1i1b (dynein cytoplasmic 1 intermediate chain 1b)
- kif3b (kinesin family member 3B)
- kif13bb (kinesin family member 13Bb)
- dync1li2 (dynein, cytoplasmic 1, light intermediate chain 2)
- katnb1 (katanin regulatory subunit B1)
- drc1 (dynein regulatory complex subunit 1 homolog (Chlamydomonas))
- dnah3 (dynein axonemal heavy chain 3)
- kifap3b (kinesin-associated protein 3b)
- dnai2b (dynein, axonemal, intermediate chain 2b)
- kif20a (kinesin family member 20A)
- dync2h1 (dynein cytoplasmic 2 heavy chain 1)
- haus2 (HAUS augmin like complex subunit 2)
- kif17 (kinesin family member 17)
- si:ch211-257p13.3 (si:ch211-257p13.3)
- dnah10 (dynein axonemal heavy chain 10)
- kif16bb (kinesin family member 16Bb)
- dync2i1 (dynein 2 intermediate chain 1)
- dnhd1 (dynein heavy chain domain 1)
- kif22 (kinesin family member 22)
- kif1ab (kinesin family member 1Ab)
- kif7 (kinesin family member 7)
- kifc3 (kinesin family member C3)
- kif20ba (kinesin family member 20Ba)
- dnah6 (dynein, axonemal, heavy chain 6)
- cdca8 (cell division cycle associated 8)

Identifier: GO:0005875
Parent terms: is a protein-containing complex; part of microtubule cytoskeleton
Child terms with annotated genes: dynactin complex (3); kinesin complex (29); katanin complex (1); dynein complex (30); chromosome passenger complex (2); HAUS complex (5)
